Kinase: PRKCQ (protein kinase C theta)
Species: Homo sapiens
Database: KEA3, PTMsigDB library
Content: substrates from PTMsigDB

Substrates (23):
- ARHGEF6 (Rac/Cdc42 guanine nucleotide exchange factor 6)
- BAD (BCL2 associated agonist of cell death)
- CARD11 (caspase recruitment domain family member 11)
- CBLB (Cbl proto-oncogene B)
- CCDC88A (coiled-coil and HOOK domain protein 88A)
- EZR (ezrin)
- FOSL1 (FOS like 1, AP-1 transcription factor subunit)
- H3C1 (H3 clustered histone 1)
- HABP4 (hyaluronan binding protein 4)
- ICAM3 (intercellular adhesion molecule 3)
- IRS1 (insulin receptor substrate 1)
- KRAS (KRas proto-oncogene, GTPase)
- MSN (moesin)
- NR2F6 (nuclear receptor subfamily 2 group F member 6)
- PPP1R12A (protein phosphatase 1 regulatory subunit 12A)
- PRKCQ (protein kinase C theta)
- PTPN7 (protein tyrosine phosphatase non-receptor type 7)
- RAPGEF2 (Rap guanine nucleotide exchange factor 2)
- RASGRP1 (RAS guanyl releasing protein 1)
- RASGRP3 (RAS guanyl releasing protein 3)
- RDX (radixin)
- STK39 (serine/threonine kinase 39)
- WIPF1 (WAS/WASL interacting protein family member 1)
